carboxylic acid transport
Aspergillus nidulans FGSC A4, Gene Ontology annotations

The directed movement of carboxylic acids into, out of or within a cell, or between cells, by means of some agent such as a transporter or pore. Carboxylic acids are organic acids containing one or more carboxyl (COOH) groups or anions (COO-).

Identifier: GO:0046942
Parent terms: is a organic acid transport
Child terms with annotated genes: sulfur amino acid transport (2); dicarboxylic acid transport (12); tricarboxylic acid transport (6); monocarboxylic acid transport (18); aromatic amino acid transport (3); L-amino acid transport (35); gamma-aminobutyric acid transport (1); glycine transport (2); ornithine transport (3); serine transport (2); carboxylic acid transmembrane transport (58)
Aspect: biological process
Evidence codes: IMP mutant phenotype

Genes annotated directly (1):
- ANIA_06703 (sugar transporter family protein): acts upstream of or within, IMP PMID:25708319

Further genes annotated to more specific terms (66):
- atg22-2
- ANIA_08274 (putative mitochondrial DNA replication protein (Yhm2))
- ANIA_08538 (uncharacterized protein)
- ANIA_07167 (uncharacterized protein)
- ANIA_07777 (putative amino acid transporter)
- ANIA_04477 (putative amino acid transporter)
- ANIA_00066 (putative mitochondrial oxaloacetate transporter (Oac))
- ANIA_07797 (tellurite-resistance/dicarboxylate transporter family protein)
- ANIA_06782 (dicarboxylate/amino acid:cation symporter)
- ANIA_03207 (uncharacterized protein)
- ANIA_10920 (uncharacterized protein)
- ANIA_01101 (putative neutral amino acid permease)
- ANIA_08280 (medium-chain fatty acid-CoA ligase faaB)
- ANIA_10825 (putative amino acid transporter)
- ANIA_01505 (neutral amino acid permease)
- ANIA_07317 (acetate uptake transporter family protein)
- ANIA_04250 (putative mitochondrial carrier protein (Ymc1))
- ANIA_10804 (battenin family protein)
- ANIA_02876 (uncharacterized protein)
- ANIA_05298 (uncharacterized protein)
- ANIA_10861 (uncharacterized protein)
- ANIA_09490 (high affinity methionine permease)
- ANIA_05877 (long-chain fatty acid transporter fatB)
- ANIA_01631 (high affinity methionine permease)
- ANIA_01839 (putative ammonium permease acpB)
- ANIA_08762 (mitochondrial pyruvate carrier family protein)
- ANIA_02560 (putative methionine permease)
- ANIA_01199 (putative neutral amino acid permease)
- ANIA_03195 (putative 2-ketogluconate transporter)
- ANIA_09033 (uncharacterized protein)
- ANIA_02875 (fructose-bisphosphate aldolase FBA1)
- ANIA_01472 (tellurite-resistance/dicarboxylate transporter family protein)
- ANIA_09300 (APC family permease)
- ANIA_06118 (dicarboxylic amino acid permease agtA)
- ANIA_02962 (GABA permease GabA)
- amcA (protein amc-1)
- ANIA_05876 (MFS transporter)
- ANIA_04287 (putative ER to Golgi transport protein (Sly41))
- ANIA_06442 (putative amino acid transporter)
- ANIA_10445 (sideroflexin family transporter)
- ANIA_02821 (putative amino acid transporter)
- ANIA_10338 (putative amino acid transporter)
- ANIA_03232 (putative MFS pantothenate transporter)
- ANIA_07243 (uncharacterized protein)
- ANIA_08026 (uncharacterized protein)
- ANIA_07671 (putative mitochondrial carrier protein)
- ANIA_01014 (ATP-binding cassette long-chain fatty acid transporter PXA2)
- ANIA_02663 (uncharacterized protein)
- ANIA_05192 (long-chain fatty acid transporter fatA)
- ANIA_03461 (putative mitochondrial tricarboxylate transporter (Ctp))
- ANIA_08785 (citrin)
- ANIA_04428 (putative amino acid transporter)
- ANIA_05656 (MFS transporter)
- ANIA_06649 (long-chain fatty acid transporter fatC)
- ANIA_00275 (putative L-cystine transporter)
- ANIA_10172 (putative mitochondrial 2-oxodicarboxylate carrier protein)
- ANIA_10568 (pyruvate transporter MPC1)
- AN3663
- pxa1 (putative peroxisomal ABC transporter (PXA1))
- ANIA_06254 (protein dicA)
- atg22-1
- ANIA_04150 (putative MFS transporter)
- ANIA_10319 (APC family permease)
- ANIA_10166 (PQ-loop repeat-containing protein)
- ANIA_07287 (protein acuL)
- acpA (acyl carrier protein)
